Phenotype: abnormal angiotensin I-converting enzyme activity
Species: Mus musculus
Database: Mouse Genome Informatics, Mammalian Phenotype annotations of single-gene genotypes
Description: altered activity of the exopeptidase that catalyses the conversion of angiotensin I to angiotensin II, a potent vasoconstrictor, and is also involved in the inactivation of bradykinin
Identifier: MP:0013254
Synonyms: abnormal ACE activity
Parent terms: is a abnormal enzyme/coenzyme activity
Child terms with annotated genes: increased angiotensin I-converting enzyme activity (4); decreased angiotensin I-converting enzyme activity (1)

Genes whose perturbation gives this phenotype (1):
- Ace (angiotensin I converting enzyme): Ace<tm8.1Keb>/Ace<tm8.1Keb> PMID:18158355

Further genes annotated to more specific terms (3):
Vav3, Ace2, Ncf1
